isoleucine-tRNA ligase activity
Xenopus laevis, Gene Ontology annotations

Catalysis of the reaction: L-isoleucine + ATP + tRNA(Ile) = L-isoleucyl-tRNA(Ile) + AMP + diphosphate + 2 H+.

Identifier: GO:0004822
Synonyms: isoleucyl-tRNA synthetase activity
Parent terms: is a aminoacyl-tRNA ligase activity
Aspect: molecular function
Evidence codes: IEA electronic annotation

Genes annotated directly (3):
- iars1.S (isoleucyl-tRNA synthetase 1 S homeolog): enables, IEA
- iars2.L (isoleucyl-tRNA synthetase 2, mitochondrial L homeolog): enables, IEA
- iars1.L (isoleucyl-tRNA synthetase 1 L homeolog): enables, IEA
